# T cell receptor binding

Organism: Gallus gallus
Source: Gene Ontology annotations
Aspect: molecular function
Evidence codes: IEA electronic annotation

Binding to a T cell receptor, the antigen-recognizing receptor on the surface of T cells.

Genes annotated directly (3):
- STOML2 (stomatin like 2): enables, IEA
- LCK (LCK proto-oncogene, Src family tyrosine kinase): enables, IEA
- DOCK2 (dedicator of cytokinesis 2): enables, IEA

Identifier: GO:0042608
Synonyms: T lymphocyte receptor binding; T-cell receptor binding; T-lymphocyte receptor binding; TCR binding
Parent terms: is a signaling receptor binding; is a protein-containing complex binding
